Organism: Homo sapiens
Source: miEAA, miRTarBase mature

microRNAs (1):
- hsa-miR-155-5p

microRNA set: ZIC3
